# SOTRASTAURIN ACETATE

Organism: Homo sapiens
Source: DGIdb

Targets (5):
- PRKCB (protein kinase C beta): TTD
- PRKCA (protein kinase C alpha): TTD
- GNAQ (G protein subunit alpha q): CIViC
- PRKCQ (protein kinase C theta): TTD
- GNA11 (G protein subunit alpha 11): CIViC
